Factor: ZNF800 (zinc finger protein 800)
Species: Homo sapiens
Database: ChIP-Atlas target genes
Method: ChIP-seq peaks within 1 kb of the transcription start site, averaged over public experiments; at most 1,000 genes are listed

Genes ranked by mean peak score (1000):
NPAS4, XKR7, IQSEC3, MTRNR2L2, ITGB3BP, EFCAB7, HTR5A, ARHGAP45, DLL3, RIMBP3C, RIMBP3B, MICAL3, MTRNR2L8, MEIS1, CELSR3, CFAP20, CAMKK1, RIMBP3, UBE2L3, RAB37, ITGB3, TUBA1A, CPLX2, GDA, NTSR2,
GTF3C3, CHGB, CERS6, GLRA1, L1CAM, BARHL1, ACBD6, RIN3, HECTD1, CEMIP, RTN4RL1, LRFN2, ST6GALNAC2, NPPC, NLRC5, RANBP3, BFSP1, IER5L, MT1G, RABGGTA, MAPT, SYT17, NOP14, GRK4, OXTR,
COQ8B, ANTXR1, ANKRD36, ESYT3, FAM237B, ADRA1D, TMX4, ANKRD36C, LRRC10B, PACSIN3, IKZF3, CCDC92B, FGF9, STAMBPL1, GFOD1, DIP2C, SP6, RIPPLY2, TRIM2, PDGFRA, ANGPTL4, MOGAT1, IL7, KITLG, AMZ2,
STMND1, DUSP4, RAB20, PIK3CD, ZBTB46, VSNL1, PPA2, TEX15, EDN1, LRRC26, KCNK13, ENOSF1, TPM1, ARHGAP10, CHST6, ZNF114, NBPF1, EPHA10, ARSI, CYP24A1, GALR2, SLC25A48, SLC27A3, FFAR4, CBFA2T2,
H4C15, H4C14, TGFB2, CLASP2, P3H2, ZNF423, IL15RA, TPBGL, TAP1, PSMB9, PHLDB3, ANKRD34B, ACADL, TUBGCP5, DYSF, TIGD1, EIF4E2, SLCO4A1, MESP1, GPAT3, SSTR2, DGAT1, ERICH5, CYP26A1, SFRP5,
ARMH4, MT1E, SLC26A4, NOL3, HRK, ACVR1C, ELF2, SULF2, FAT4, TMEM181, SLC37A3, KSR2, TBC1D8, CNKSR3, NPPB, MLNR, HPCA, KATNA1, KDM3A, VWC2L, ZCCHC3, STXBP6, CA2, LCMT2, MAPDA,
SQOR, GDAP1L1, FRMD6, RSAD1, STMN3, MRPS26, SCRT2, SRGAP1, CHRM4, RNF125, NAE1, NKAIN1, GPR176, LHFPL5, POLR2J3, CDX2, ADAM15, HES3, PCGF2, NFATC2, WDR74, SIRT4, SHISAL2B, EOMES, DLK2,
RNF150, CHD5, PHF19, SLC7A6OS, PRMT7, PKIB, SCGN, CYP1B1, CRLS1, BMP2, CHRNB2, SNAP25, MC1R, ATOH8, ITPR3, ANKEF1, ZNF337, SERPINB9, WDFY1, BMPER, ANK1, SLC40A1, GDF10, AMOTL2, SPOP,
MCTP1, PHACTR2, IGFBP4, BBS5, PRDM6, EYA1, UBE2Q1, CDCA7, CACNG4, FZD8, DPY19L1, DOCK8, TACC2, PLAC9, WTIP, ITGA3, WIPF3, STAT6, NOL4L, DISC1, COL26A1, STEAP2, MCUB, STK4, NRSN1,
ACE, SH3RF3, ARRDC2, EXOSC6, SS18L1, PSMA7, GPR150, FANCA, MAPK8IP2, DNMT3A, LRP11, POU3F2, KCTD1, STX11, HES1, TLL2, MMP28, SNAI2, GXYLT1, H4C12, GDF1, CERS1, CPN2, SCAND1, ZNF687,
MACIR, CCDC83, BRWD1, PREX2, PALLD, ITGAV, SLC25A21, ANKRD18A, PLEKHD1, CILK1, BHLHE41, SRRM3, PNMT, CNPY1, SIAH1, PTPRN, NAAA, GAD1, LRRC37A3, CCDC107, SIRPA, FGFR1, COLEC12, NHLRC1, MAP1B,
KANSL3, CACNB2, HFM1, FNIP2, B3GAT2, ANKAR, DTNBP1, ABTB3, PYCARD, HECW2, RBM45, LINGO1, SFT2D3, MATN2, NRG1, TNFAIP8, SCD5, SLC39A3, RASGEF1B, CSTF1, AURKA, TSPAN13, SGK3, LRRC58, ARHGAP6,
HRH3, PRMT5, SAYSD1, PLXND1, DPP6, INTS1, SST, OPRL1, LKAAEAR1, ZDHHC22, PRKCQ, DDX1, ACOT6, ADARB1, TMEM179, PRRG4, CD24, KCNK12, PEX3, ADAT2, TMEM178B, MIPOL1, CACHD1, SVIL, MGAT5,
FRMD3, NKAIN2, ESYT2, VSX1, CAVIN1, ARHGAP28, NNT, KIAA0319, NRARP, TM6SF2, NOC3L, HR, THEM6, TFDP1, PTPRO, PROS1, MNS1, DLL4, SPAG4, WNT9A, RNF130, FITM2, SLC16A6, ARSG, STX18,
RIPK1, TNFRSF21, NETO2, SPECC1, S100A2, KIT, PTPRA, TTPA, PCSK9, NT5DC1, H4C11, DNAJC6, LTBP1, ARPIN-AP3S2, ARPIN, SEMA5B, B4GALNT1, VGF, RBM28, NEBL, NOG, SPATA9, RHOBTB3, MT1A, CDIP1,
ZNF843, SPSB4, PRIMA1, PIK3R3, HBQ1, RBM20, PTPRZ1, GALNT16, DLX1, PCSK5, KCNH6, STX7, PGBD5, CIBAR1, BCAR3, TGFBI, PDGFD, IPO4, EGR3, D2HGDH, ACTA2, TTC7A, MCFD2, GAA, G6PC3,
SLCO4C1, SVOP, DTD2, DHRS7, HAP1, PET117, KAT14, DSE, AATF, TARS3, SEMA3D, BAIAP2, SNRPB, FAM227B, DTWD1, RIPPLY3, MAF, TMEM235, GBX2, ENDOD1, DEF8, ZNF853, STOX2, PPP1R3C, MMP24,
DEPTOR, TMEM154, PKP4, BMP6, GRIA2, DIABLO, ECHDC2, MPV17L, IRF9, VARS2, TMEM255A, SMIM32, SLC12A5, CDK5RAP1, DNAAF9, SLC66A3, PPP1CB, MPPED2, L3MBTL1, GLS2, REXO2, BIN1, NRCAM, GSC, MAPKAPK3,
GCFC2, CISH, SLC35F5, SOCS3, FKBP5, NME1-NME2, NME1, MARCHF4, EEF2K, ANKRD36B, AADAT, ROR1, GREM1, NSUN5, CYP4F11, ABCG2, UNC5B, ADGRG6, COLGALT2, MOB4, MMP14, SLC1A2, LEMD3, PAX6, LAMP3,
CYB5R4, STX16, STK32C, NQO2, TMEM14B, KAZALD1, SIX1, NPW, HHAT, HERC6, ATL1, R3HCC1, L3MBTL3, DLX4, ODC1, TP73, RBL1, CTXN1, CHRDL2, MRPL44, GSTA4, EGR2, BRMS1L, ADCY1, KCNB2,
ANKRD18B, ADK, SPEF2, PPIC, MCC, FSTL1, FGFBP3, BMERB1, TUBG2, CRH, NEURL2, FOXF1, CTSA, ARMC5, PLA2G7, NIN, ITPRID2, IL18R1, GRM4, CBLN2, TMOD1, CHN1, ATOH7, AP3S2, ADORA2B,
TSEN15, RASSF5, KCNC1, UNC80, FGFR2, CEP126, NFU1, ABTB2, CLTB, IRF5, AGPAT2, ALKAL2, SLC46A2, ELOVL7, EGR4, SYBU, RFC1, POFUT3, ANXA4, MED23, ATP6V1B2, ABCA3, UBE2QL1, SEZ6, GATA2,
ERBB4, FBXO31, SLC8A3, SFRP4, MAP2K2, CASP7, ATP7B, ALG11, YBX3, VPS16, RBP1, PCED1A, OTUD5, SYT15, NUF2, MRPL38, ECHDC1, CLN5, BOK, NPDC1, H2BC10, DNPH1, PMVK, EVI5, HOXC5,
SPOPL, SLC24A1, RNF207, INTS14, KCTD12, FRA10AC1, TM2D1, TENM4, OSBPL1A, LTBP2, SATB2, NR2C1, LRP2BP, FERMT1, ANKRD37, TSEN2, F2RL1, HERC5, AP3B2, RAD54L2, GFER, FRAT1, CRTAP, NUDT3, DNAH2,
CCDC38, AMDHD1, RSPH3, PMS2, AIMP2, PTK7, TANC1, HDAC10, RGS7BP, GATA6, FAM162A, MIX23, CALB2, VGLL2, PIGU, H4C3, IFT38, CIAO3, CCDC88A, LYNX1-SLURP2, LYNX1, GRIN2A, SETD6, PRPH, CTSH,
ABHD17C, PLA2G12A, PDE1C, FZD3, CRYM, ADAM22, VAV3, ABHD12, SCNN1G, PVALB, NEUROG2, SERPINE2, PAH, NOP9, MXD4, DHRS1, ASCL1, ARHGAP26, CORO2A, TRIM7, HACE1, CYBRD1, SRD5A3, PPARGC1A, OSBPL6,
TRERF1, TBCD, DHDDS, ANKRD20A1, ACTA1, FMNL3, PLPPR1, IER5, SOWAHB, MAFB, CMTR2, CD47, B4GALT7, ABHD2, WNT5A, PLSCR4, NOD1, MICB, LY6K, HIC1, ARHGEF6, CRYZL2P-SEC16B, DLC1, ANKRD63, RANBP2,
ZFYVE27, NDRG4, ISM1, DNAJC25-GNG10, DNAJC25, ABCC6, ZSCAN12, ST6GAL1, RAMP1, MTNR1A, MITF, FUT8, SETBP1, PTX3, PAG1, OGDHL, RGS3, POLR3G, MBLAC2, ATP8B1, SLC9A2, GNAL, FAM43A, WDR35, TRIM9,
OSGEPL1, NRP2, NKX2-1, NDUFA6, ICA1, GASK1A, MED12L, NFE2L2, ADRA2A, ZBTB16, SEMA3C, PGPEP1L, NPR1, GULP1, USP43, TDP2, SEPTIN9, POU4F1, ACOT13, TMEM200A, SAMD3, NAA38, CYB5D1, PLS1, SLC1A4,
POLDIP3, FZD2, FOXQ1, TMEM242, SLC6A6, DEF6, TPD52L1, PREX1, NDUFS7, SLC6A2, AGL, PLXNC1, OTULIN, AP4E1, NBEA, INKA2, CDKN2C, FSCN1, CREG2, CALM1, WDR36, TIAM2, ITPRIP, EVA1C, MPPE1,
LOC102724488, CYP2R1, ZNF483, RBM43, MAST4, FBN1, ZNF277, H4C4, GRM1, EDEM2, DOCK4, CA12, UNC5A, SLC27A2, REX1BD, SLX9, HEMK2, GPR6, GDNF, GADD45G, TM9SF1, TBC1D13, FAM228B, SKOR1, RPL31,
NCAN, TACO1, RAB5IF, SLC25A27, MINAR1, CYP39A1, CFD, WSCD2, TTC23L, THBS1, STAT3, RMDN2, NBPF15, GYG1, EEF1AKMT1, PRMT9, PACS2, NPTXR, CPNE2, BRF1, PRICKLE1, MT1F, FGF18, DDHD2, CYP27A1,
BTG1, APBB2, MRPL40, HIRA, GREB1L, CC2D2B, TEFM, PSMF1, ALKAL1, TMPRSS2, VRK2, TCF25, RNASEH1, SEC31B, POLM, MBIP, FAM184B, DGKH, ZNF341, PSMD3, PROSER3, METTL21A, MESP2, MDP1, HSPB6,
ETV7, EIF4G2, ABL1, SH2D4A, SF3B6, NUDT15, CCND1, XXYLT1, LDAF1, PLXNA2, FAM177A1, DNAH3, BICDL1, ALKBH2, ZFP30, MYADM, KBTBD6, ALDH5A1, UTP3, TRIM25, AFG2A, NUDT6, MACROD2, HMGN4, DSTN,
CYP11A1, BHLHE23, ATAD2B, TMEM106B, RPL10A, RIN2, NXPH2, FAAH, DST, CDH24, CASC3, AKAP11, TTC12, LRIG3, EFHD1, CCR7, ZSWIM7, TTC19, TMEM170A, SGK1, RMND5A, ATF3, ANTKMT, STEAP1, PRKCE,
HTR1E, CAVIN2, SRSF12, RBBP8, PGD, GTF2H2, CPNE4, CNTRL, CEP78, C5, TMEM101, TEX14, RAD51C, PLEKHM3, MGAT5B, KLHL21, IL17F, UGCG, PTPRS, DNER, PRKAR2A, PIP4P1, PDE4A, ELP1, CALM2,
ABITRAM, TINF2, PRELID2, FAM184A, DCBLD1, B4GALT6, THEM4, SRP54, LYPD6, THOC3, SNRPD1, IL15, DRG2, SF3A3, SAC3D1, PELO, MKS1, ITGA1, ENOX1, DAPK1, TPH2, PGRMC2, METTL8, POFUT4, DCAF17,
ABCF1, GZF1, CCDC6, GPC6, EIF4H, COL19A1, AFDN, MTG1, CTTN, CFAP92, SSBP1, NXPH3, GPR39, FAM162B, ASL, VSTM2B, TATDN3, RUBCNL, RAB6D, POLR3E, NSL1, MPC1, GUCY1A2, GGTA1, DOCK9,
ARSA, TPK1, JUNB, GPR83, TMEM130, SLC35F2, SHISA8, PCNA, NEXMIF, GDF7, COCH, CISD3, CD83, ANO3, TRIM37, SMAD5, KIF22, ZNF248, RGPD8, RGPD5, AHI1, SSH2, SASH1, TTI2, PRKN,
PACRG, EPM2A, CLK1, CAMLG, TAP2, OLFML2B, HTRA1, FRG1, EPRS1, E2F6, RHOG, PGBD2, MARCHF3, KCNK15, HACD3, NMI, LMCD1, GTF2H2C_2, DZIP1, TMEM131L, LRRC59, PAQR7, P2RX5, SLCO5A1, RAB33A
